# Kleefstra syndrome 2

Organism: Xenopus laevis
Source: Alliance of Genome Resources disease annotations
Evidence codes: IEA electronic annotation

A Kleefstra syndrome that is characterized by delayed psychomotor development, variable intellectual disability, and mild dysmorphic features and has material basis in heterozygous mutation in the KMT2C gene on chromosome 7q36.

Associated genes (2):
- kmt2c.L (lysine methyltransferase 2C L homeolog): implicated via orthology, IEA based on KMT2C (Hsa)
- kmt2c.S (lysine methyltransferase 2C S homeolog): implicated via orthology, IEA based on KMT2C (Hsa)

Identifier: DOID:0080598
Synonyms: KLEFS2; KMT2C-RELATED CONDITION; KMT2C-RELATED DISORDERS; KMT2C-RELATED NDD
Parent terms: is a autosomal dominant disease; is a Kleefstra syndrome; is a Musculoskeletal Abnormalities
